Set: PMC3102668-pone.0019774.s020.xls-LR8 Vs LR7-down Regulation-Human Gene
Species: Homo sapiens
Database: Enrichr library Rummagene signatures
Study: PMC3102668
Set type: gene sets mined from supplementary tables of open-access papers
Resource: https://rummagene.com/

Labelled down (55):
- MLF1 (myeloid leukemia factor 1)
- EXOC3 (exocyst complex component 3)
- CCNI (cyclin I)
- KDELR1 (KDEL endoplasmic reticulum protein retention receptor 1)
- UNC50 (unc-50 inner nuclear membrane RNA binding protein)
- ETFB (electron transfer flavoprotein subunit beta)
- ING2 (inhibitor of growth family member 2)
- GPS2 (G protein pathway suppressor 2)
- TLE5 (TLE family member 5, transcriptional modulator)
- PER1 (period circadian regulator 1)
- EIF4G2 (eukaryotic translation initiation factor 4 gamma 2)
- UQCRFS1 (ubiquinol-cytochrome c reductase, Rieske iron-sulfur polypeptide 1)
- TAF12 (TATA-box binding protein associated factor 12)
- PSMA2 (proteasome 20S subunit alpha 2)
- PNPLA2 (patatin like domain 2, triacylglycerol lipase)
- MLYCD (malonyl-CoA decarboxylase)
- PICALM (phosphatidylinositol binding clathrin assembly protein)
- UQCRFS1P1 (ubiquinol-cytochrome c reductase, Rieske iron-sulfur polypeptide 1 pseudogene 1)
- KLHDC3 (kelch domain containing 3)
- NDUFV1 (NADH:ubiquinone oxidoreductase core subunit V1)
- MAP1LC3A (microtubule associated protein 1 light chain 3 alpha)
- FOXK2 (forkhead box K2)
- ACOT1 (acyl-CoA thioesterase 1)
- PAF1 (PAF1 component of Paf1/RNA polymerase II complex)
- CD36 (CD36 molecule (CD36 blood group))
- ACOT2 (acyl-CoA thioesterase 2)
- LONP2 (lon peptidase 2, peroxisomal)
- SDHA (succinate dehydrogenase complex flavoprotein subunit A)
- SFT2D1 (SFT2 domain containing 1)
- TGFBI (transforming growth factor beta induced)
- HNRNPDL (heterogeneous nuclear ribonucleoprotein D like)
- OGDH (oxoglutarate dehydrogenase)
- SSU72 (SSU72 homolog, RNA polymerase II CTD phosphatase)
- TMED2 (transmembrane p24 trafficking protein 2)
- NDRG2 (NDRG family member 2)
- NDUFA5 (NADH:ubiquinone oxidoreductase subunit A5)
- HADHB (hydroxyacyl-CoA dehydrogenase trifunctional multienzyme complex subunit beta)
- NDUFS1 (NADH:ubiquinone oxidoreductase core subunit S1)
- SYPL1 (synaptophysin like 1)
- NDUFS8 (NADH:ubiquinone oxidoreductase core subunit S8)
- PHB2 (prohibitin 2)
- PINK1 (PTEN induced kinase 1)
- ECI1 (enoyl-CoA delta isomerase 1)
- EIF4H (eukaryotic translation initiation factor 4H)
- P3H4 (prolyl 3-hydroxylase family member 4 (inactive))
- RNASEK (ribonuclease K)
- COL6A1 (collagen type VI alpha 1 chain)
- DHX15 (DEAH-box helicase 15)
- EPHX1 (epoxide hydrolase 1)
- UBL7 (ubiquitin like 7)
- NAPA (NSF attachment protein alpha)
- AIFM1 (apoptosis inducing factor mitochondria associated 1)
- DAG1 (dystroglycan 1)
- CDC42EP1 (CDC42 effector protein 1)
- PARN (poly(A)-specific ribonuclease)
